Organism: Homo sapiens
Source: GenCC gene-disease validity submissions

Genes (1):
- ATP6V0A2 (ATPase H+ transporting V0 subunit a2): definitive (autosomal recessive, ClinGen) PMID:18157129 PMID:19321599; strong (autosomal recessive, Labcorp Genetics (formerly Invitae)) PMID:15657616 PMID:18157129; strong (autosomal recessive, PanelApp Australia) PMID:22773132 PMID:29952037

Disease: autosomal recessive cutis laxa type 2A
Identifier: MONDO:0018163
